METTL21EP (Homo sapiens): relations recorded in curated interaction databases

METTL21EP interacts with PRKAB2 (BioGRID) [PMID 31900314].